Fer1 (48 related 1)
Drosophila melanogaster, TFLink, small- and large-scale evidence

Targets (1):
- Or59b (Odorant receptor 59b)
